Organism: Rattus norvegicus
Source: Rat Genome Database disease ontology annotations
Evidence codes: ISO sequence orthology

Genes annotated directly (15):
- Xrn2 (5'-3' exoribonuclease 2): ISO PMID:24485798
- Dmd (dystrophin): ISO from CTD PMID:24793134
- Csf3 (colony stimulating factor 3): ISO from CTD PMID:9774950
- Flt1 (Fms related receptor tyrosine kinase 1): severity, ISO PMID:15823121
- Amhr2 (anti-Mullerian hormone receptor type 2): ISO PMID:17988723
- Ptgs2 (prostaglandin-endoperoxide synthase 2): ISO from CTD PMID:18645019
- Tp53 (tumor protein p53): ISO from ClinVar PMID:12826609
- Tert (telomerase reverse transcriptase): ISO PMID:10652422
- Usp18 (ubiquitin specific peptidase 18): ISO from CTD PMID:26555296
- Chek2 (checkpoint kinase 2): ISO from ClinVar PMID:10617473
- Cdkn2a (cyclin-dependent kinase inhibitor 2A): ISO PMID:18156978
- Hmga1 (high mobility group AT-hook 1): ISO from CTD PMID:18645019
- Fancm (FA complementation group M): ISO from ClinVar PMID:17289582
- Med12 (mediator complex subunit 12): ISO PMID:26891131
- Kit (KIT proto-oncogene receptor tyrosine kinase): ISO PMID:17367465

Further genes annotated to more specific terms (3):
- Sdha (succinate dehydrogenase complex flavoprotein subunit A)
- Sdhb (succinate dehydrogenase complex iron sulfur subunit B)
- Sdhc (succinate dehydrogenase complex subunit C)

Disease: leiomyosarcoma
A smooth muscle cancer that can arise almost anywhere in the body, but is most common in the uterus, abdomen, or pelvis.
Identifier: DOID:1967
Synonyms: leiomyosarcomas
Parent terms: is a sarcoma; is a smooth muscle cancer
Child terms with annotated genes: Carney Triad (3)
